# positive regulation of systemic arterial blood pressure

Organism: Homo sapiens
Source: Harmonizome dataset GO Biological Process Annotations
Set type: biological process
Association: gene-biological process associations from curated gene annotations
Measurement: association by literature curation

The process that increases the force with which blood travels through the systemic arterial circulatory system. (Gene Ontology, GO_0003084)

Genes (11):
- CYBA (cytochrome b-245 alpha chain)
- HSD11B2 (hydroxysteroid 11-beta dehydrogenase 2)
- CYP11B2 (cytochrome P450 family 11 subfamily B member 2)
- MANF (mesencephalic astrocyte derived neurotrophic factor)
- AGT (angiotensinogen)
- AVPR1A (arginine vasopressin receptor 1A)
- AVP (arginine vasopressin)
- AVPR2 (arginine vasopressin receptor 2)
- SPX (spexin hormone)
- ADRB1 (adrenoceptor beta 1)
- ADRA1A (adrenoceptor alpha 1A)

Link: http://amigo.geneontology.org/amigo/term/GO:0003084
